Gene list: NSC 680410
Species: Homo sapiens
Database: Harmonizome dataset CTD Gene-Chemical Interactions
Link: http://ctdbase.org/detail.go?type=chem&acc=C404397
Set type: chemical
Association: gene-chemical associations by manual literature curation
Measurement: association by literature curation

Genes (23):
- DIABLO (diablo IAP-binding mitochondrial protein)
- CASP3 (caspase 3)
- AIFM1 (apoptosis inducing factor mitochondria associated 1)
- CYCS (cytochrome c, somatic)
- GSK3A (glycogen synthase kinase 3 alpha)
- MAP2K2 (mitogen-activated protein kinase kinase 2)
- CASP9 (caspase 9)
- GSK3B (glycogen synthase kinase 3 beta)
- RPS6KB1 (ribosomal protein S6 kinase B1)
- MAPK1 (mitogen-activated protein kinase 1)
- RAF1 (Raf-1 proto-oncogene, serine/threonine kinase)
- MAP2K1 (mitogen-activated protein kinase kinase 1)
- CASP8 (caspase 8)
- RB1 (RB transcriptional corepressor 1)
- CCND1 (cyclin D1)
- PARP1 (poly(ADP-ribose) polymerase 1)
- MAPK8 (mitogen-activated protein kinase 8)
- MAPK14 (mitogen-activated protein kinase 14)
- STAT3 (signal transducer and activator of transcription 3)
- MAPK3 (mitogen-activated protein kinase 3)
- AKT1 (AKT serine/threonine kinase 1)
- JUN (Jun proto-oncogene, AP-1 transcription factor subunit)
- ABL1 (ABL proto-oncogene 1, non-receptor tyrosine kinase)
